# NEK7

Organism: Homo sapiens
Source: miEAA, NPInter mature

microRNAs (131):
hsa-miR-1-3p hsa-miR-101-3p hsa-miR-10b-3p hsa-miR-1179 hsa-miR-1224-3p hsa-miR-1253 hsa-miR-1257 hsa-miR-125b-1-3p hsa-miR-1263 hsa-miR-127-3p hsa-miR-1271-5p hsa-miR-1278 hsa-miR-130a-3p hsa-miR-1321 hsa-miR-134-5p hsa-miR-142-3p hsa-miR-144-3p hsa-miR-146a-3p hsa-miR-148b-3p hsa-miR-150-3p hsa-miR-154-3p hsa-miR-16-2-3p hsa-miR-181a-3p hsa-miR-181b-5p hsa-miR-181c-3p
hsa-miR-181d-5p hsa-miR-186-3p hsa-miR-1912-3p hsa-miR-1914-3p hsa-miR-195-3p hsa-miR-197-3p hsa-miR-200a-3p hsa-miR-200b-3p hsa-miR-202-3p hsa-miR-203a-3p hsa-miR-205-3p hsa-miR-2054 hsa-miR-206 hsa-miR-21-3p hsa-miR-23a-3p hsa-miR-23b-3p hsa-miR-23c hsa-miR-25-3p hsa-miR-26a-2-3p hsa-miR-302a-3p hsa-miR-302b-3p hsa-miR-302d-3p hsa-miR-30a-3p hsa-miR-30b-3p hsa-miR-30e-3p
hsa-miR-3118 hsa-miR-3130-3p hsa-miR-3133 hsa-miR-3143 hsa-miR-3148 hsa-miR-3150a-3p hsa-miR-3163 hsa-miR-3168 hsa-miR-3175 hsa-miR-32-3p hsa-miR-330-3p hsa-miR-340-3p hsa-miR-345-5p hsa-miR-363-3p hsa-miR-367-3p hsa-miR-369-3p hsa-miR-373-3p hsa-miR-374a-3p hsa-miR-4251 hsa-miR-4262 hsa-miR-4265 hsa-miR-4268 hsa-miR-4275 hsa-miR-4277 hsa-miR-4282
hsa-miR-4291 hsa-miR-4296 hsa-miR-4311 hsa-miR-4315 hsa-miR-4322 hsa-miR-433-3p hsa-miR-483-3p hsa-miR-487a-3p hsa-miR-488-3p hsa-miR-494-3p hsa-miR-495-3p hsa-miR-500a-3p hsa-miR-501-3p hsa-miR-513a-3p hsa-miR-513b-5p hsa-miR-514a-3p hsa-miR-541-3p hsa-miR-543 hsa-miR-548a-3p hsa-miR-548e-3p hsa-miR-548f-3p hsa-miR-548g-3p hsa-miR-548k hsa-miR-548p hsa-miR-548x-3p
hsa-miR-551b-3p hsa-miR-555 hsa-miR-556-3p hsa-miR-561-3p hsa-miR-568 hsa-miR-570-3p hsa-miR-574-3p hsa-miR-576-3p hsa-miR-579-3p hsa-miR-582-3p hsa-miR-586 hsa-miR-590-3p hsa-miR-613 hsa-miR-616-3p hsa-miR-630 hsa-miR-633 hsa-miR-653-5p hsa-miR-655-3p hsa-miR-663b hsa-miR-664a-3p hsa-miR-744-3p hsa-miR-759 hsa-miR-770-5p hsa-miR-873-5p hsa-miR-889-3p
hsa-miR-9-3p hsa-miR-922 hsa-miR-92a-1-5p hsa-miR-92b-3p hsa-miR-939-5p hsa-miR-96-3p
